# RNA catabolic process

Organism: Saccharomyces cerevisiae S288C
Source: Gene Ontology annotations
Aspect: biological process
Evidence codes: IBA biological aspect of ancestor; IDA direct assay; IEA electronic annotation; IMP mutant phenotype

The chemical reactions and pathways resulting in the breakdown of RNA, ribonucleic acid, one of the two main type of nucleic acid, consisting of a long, unbranched macromolecule formed from ribonucleotides joined in 3',5'-phosphodiester linkage.

Genes annotated directly (19):
- CSL4 (exosome non-catalytic core subunit CSL4): involved in, IDA PMID:17174896
- DBR1 (RNA lariat debranching enzyme): involved in, IDA PMID:1850323; IMP PMID:1850323; IBA
- DIS3 (exosome catalytic subunit DIS3): involved in, IDA PMID:17174896
- LCL3 (Lcl3p): involved in, IBA
- MTR3 (exosome non-catalytic core subunit MTR3): involved in, IDA PMID:17174896
- MTR4 (ATP-dependent RNA helicase MTR4): involved in, IEA; IBA
- NUC1 (ribonuclease): involved in, IDA PMID:3286639
- RNH1 (RNA-DNA hybrid ribonuclease): involved in, IDA PMID:7489497
- RNH202 (Rnh202p): involved in, IDA PMID:14734815
- RNH203 (Rnh203p): involved in, IDA PMID:14734815
- RNY1 (ribonuclease T2): involved in, IMP PMID:19332891; IBA
- RRP4 (exosome non-catalytic core subunit RRP4): involved in, IDA PMID:17174896
- RRP40 (exosome non-catalytic core subunit RRP40): involved in, IDA PMID:17174896
- RRP42 (exosome non-catalytic core subunit RRP42): involved in, IDA PMID:17174896
- RRP43 (exosome non-catalytic core subunit RRP43): involved in, IDA PMID:17174896
- RRP45 (exosome non-catalytic core subunit RRP45): involved in, IDA PMID:17174896
- RRP46 (exosome non-catalytic core subunit RRP46): involved in, IDA PMID:17174896
- RRP6 (exosome nuclease subunit RRP6): involved in, IDA PMID:17174896
- SKI6 (exosome non-catalytic core subunit SKI6): involved in, IDA PMID:17174896

Genes annotated directly: involved in, IEA (4):
- CBC2 (nuclear cap-binding protein subunit CBC2)
- RNH201 (ribonuclease H2 catalytic subunit RNH201)
- SKI2 (SKI complex RNA helicase subunit SKI2)
- SKI3 (SKI complex subunit tetratricopeptide repeat protein SKI3)

Complexes and other annotated entities (2):
- Nuclear/nucleolar exosome complex, DIS3-RRP6 variant: involved in, IDA PMID:17174896
- Cytoplasmic exosome complex, DIS3 variant: involved in, IDA PMID:17174896

Further genes annotated to more specific terms (141):
AIR1, AIR2, ASC1, CAF130, CAF40, CBP1, CCR4, CDC33, CDC36, CDC39, CDC48, CRT10, CTH1, CUE2, DBP2, DCP1, DCP2, DCS1, DCS2, DHH1, DOM34, DSS1, DXO1, EAP1, EBS1,
ECM32, EDC1, EDC2, EDC3, EFG1, ESL1, ESL2, EST1, FAP1, FPR1, FRE2, GBP2, HBS1, HCR1, HEL2, HRB1, HTZ1, HUL4, IPK1, IRC25, JHD2, JSN1, LRP1, LSM1, LSM2,
LSM3, LSM4, LSM5, LSM6, LSM7, MAG2, MAM33, MET22, MLP1, MMS1, MOT2, MPP6, MRD1, MRT4, NAB3, NAM7, NGL1, NGL2, NGL3, NMD2, NMD4, NOT3, NOT5, NPL4, NRD1,
PAN2, PAN3, PAP2, PAT1, PET127, POL3, POL31, POL32, POP1, POP2, POP3, POP4, POP5, POP6, POP7, POP8, PRP18, PUB1, PUF2, PUF3, PUF4, RAD27, RAI1, RAT1, RMP1,
RNP1, RPB4, RPB7, RPP1, RPS3, RPT2, RPT6, RRT5, RSP5, RTT101, SAC3, SBP1, SGN1, SIR3, SKA1, SKI7, SKI8, SMU2, SSD1, SSN3, STO1, SUP35, SUS1, SUV3, SWT1,
THP1, TIS11, TMA20, TMA22, TPA1, TRF5, TRL1, UFD1, UPF3, UTP18, VTS1, XRN1, YCL001W-B, YGR122W, YPL199C, YPT1

Identifier: GO:0006401
Synonyms: RNA breakdown; RNA catabolism; RNA degradation
Parent terms: is a RNA metabolic process; is a nucleic acid catabolic process
Child terms with annotated genes: RNA fragment catabolic process (7); mitochondrial RNA catabolic process (6); mRNA catabolic process (129); rRNA catabolic process (28); snRNA catabolic process (5); sno(s)RNA catabolic process (5); tRNA decay (18); DNA replication, removal of RNA primer (6); polyadenylation-dependent RNA catabolic process (5); RNA surveillance (42); CUT catabolic process (14); pre-mRNA catabolic process (1)
